Organism: Rattus norvegicus
Source: Gene Ontology annotations
Aspect: cellular component
Evidence codes: IEA electronic annotation; ISO sequence orthology

Genes annotated directly: located in, ISO (22):
Bcas3, Prkce, Katnal2, Krt13, Krt14, Krt36, Ttc4, Nes, S100a9, Sestd1, Krt4, Carmil2, Krt8, Zbtb35, Synm, Des, Vim, Krt80, Pkn2, Nefm, Plec, C7h12orf54

Genes annotated directly: located in, IEA; ISO (12):
- Disc1 (DISC1 scaffold protein)
- Dst (dystonin)
- Eppk1 (epiplakin 1)
- Evpl (envoplakin)
- Gfap (glial fibrillary acidic protein)
- Krt15 (keratin 15)
- Krt17 (keratin 17)
- Krt19 (keratin 19)
- Krt84 (keratin 84)
- Padi6 (peptidyl arginine deiminase 6)
- S100a8 (S100 calcium binding protein A8)
- Syne2 (spectrin repeat containing nuclear envelope protein 2)

Further genes annotated to more specific terms (131):
- AABR07001416.1
- AC099183.3
- Adora2a (adenosine A2a receptor)
- Bbln (bublin coiled coil protein)
- Bfsp1 (beaded filament structural protein 1)
- Bfsp2 (beaded filament structural protein 2)
- Casp14 (caspase 14)
- Cldn11 (claudin 11)
- Csnk1a1 (casein kinase 1, alpha 1)
- Dlgap2 (DLG associated protein 2)
- Dmd (dystrophin)
- Dsp (desmoplakin)
- Dyrk1a (dual specificity tyrosine phosphorylation regulated kinase 1A)
- Eif6 (eukaryotic translation initiation factor 6)
- ENSRNOG00000068861
- ENSRNOG00000070302
- Fbf1 (Fas binding factor 1)
- Gja1 (gap junction protein, alpha 1)
- Gper1 (G protein-coupled estrogen receptor 1)
- Gsn (gelsolin)
- Hspa8 (heat shock protein family A (Hsp70) member 8)
- Htr2a (5-hydroxytryptamine receptor 2A)
- Ina
- Jup (junction plakoglobin)
- Krt1 (keratin 1)
- Krt10 (keratin 10)
- Krt12 (keratin 12)
- Krt16 (keratin 16)
- Krt18 (keratin 18)
- Krt2 (keratin 2)
- Krt20 (keratin 20)
- Krt24 (keratin 24)
- Krt25 (keratin 25)
- Krt26 (keratin 26)
- Krt27 (keratin 27)
- Krt28 (keratin 28)
- Krt31 (keratin 31)
- Krt33a (keratin 33A)
- Krt35 (keratin 35)
- Krt39 (keratin 39)
- Krt40 (keratin 40)
- Krt42 (keratin 42)
- Krt5 (keratin 5)
- Krt6a (keratin 6A)
- Krt6c (keratin 6c)
- Krt7 (keratin 7)
- Krt71 (keratin 71)
- Krt72 (keratin 72)
- Krt73 (keratin 73)
- Krt75 (keratin 75)
- Krt76 (keratin 76)
- Krt77 (keratin 77)
- Krt78 (keratin 78)
- Krt79 (keratin 79)
- Krt81 (keratin 81)
- Krt82 (keratin 82)
- Krt83 (keratin 83)
- Krt85 (keratin 85)
- Krt86 (keratin 86)
- Krt87 (keratin 87)
- Krt9 (keratin 9)
- Krt90 (keratin 90)
- Krtap1-1 (keratin associated protein 1-1)
- Krtap1-3 (keratin associated protein 1-3)
- Krtap1-5 (keratin associated protein 1-5)
- Krtap1-5l1 (keratin associated protein 1-5 like 1)
- Krtap10-1 (keratin associated protein 10-1)
- Krtap10-10 (keratin associated protein 10-10)
- Krtap10-10l2 (keratin associated protein 10-10 like 2)
- Krtap10-1l1 (keratin associated protein 10-1 like 1)
- Krtap10-9 (keratin associated protein 10-9)
- Krtap11-1 (keratin associated protein 11-1)
- Krtap13 (keratin associated protein 13)
- Krtap13-1 (keratin associated protein 13-1)
- Krtap13-1l1 (keratin associated protein 13-1 like 1)
- Krtap13-2 (keratin associated protein 13-2)
- Krtap14 (keratin associated protein 14)
- Krtap14l (keratin associated protein 14 like)
- Krtap16-1 (keratin associated protein 16-1)
- Krtap2-1 (keratin associated protein 2-1)
- Krtap2-4 (keratin associated protein 2-4)
- Krtap2-4l1 (keratin associated protein 2-4-like 1)
- Krtap2-4l2 (keratin associated protein 2-4 like 2)
- Krtap24-1 (keratin associated protein 24-1)
- Krtap26-1 (keratin associated protein 26-1)
- Krtap27-1 (keratin associated protein 27-1)
- Krtap3-1 (keratin associated protein 3-1)
- Krtap3-2 (keratin associated protein 3-2)
- Krtap3-3 (keratin associated protein 3-3)
- Krtap31-1 (keratin associated protein 31-1)
- Krtap4-7l1 (keratin associated protein 4-7 like 1)
- Krtap9-1-ps1 (keratin associated protein 9-1, pseudogene 1)
- Ldlrap1 (low density lipoprotein receptor adaptor protein 1)
- Lmna (lamin A/C)
- Lmnb1 (lamin B1)
- Lmnb2 (lamin B2)
- LOC100363236 (keratin associated protein 13-like)
- LOC100909494 (keratin-associated protein 4-7-like)
- LOC100912272 (keratin-associated protein 26-1-like)
- LOC102553726 (keratin, type II cytoskeletal 6A-like)
- LOC103693537 (keratin-associated protein 13-1-like)
- LOC120093742 (keratin, type II cytoskeletal 6A-like)
- LOC120095334 (keratin-associated protein 3-1-like)
- LOC120098854 (keratin-associated protein 10-1-like)
- LOC120098855 (keratin-associated protein 10-11-like)
- LOC134478810 (keratin-associated protein 4-3-like)
- Macf1 (microtubule-actin crosslinking factor 1)
- Mns1 (meiosis-specific nuclear structural 1)
- Myo5a (myosin VA)
- Narf (nuclear prelamin A recognition factor)
- Nav2 (neuron navigator 2)
- Ndel1 (nudE neurodevelopment protein 1-like 1)
- Nefh (neurofilament heavy chain)
- Nefl (neurofilament light chain)
- Nme1 (NME/NM23 nucleoside diphosphate kinase 1)
- Nme2 (NME/NM23 nucleoside diphosphate kinase 2)
- Nrp1 (neuropilin 1)
- Pcp4 (Purkinje cell protein 4)
- Pkp2 (plakophilin 2)
- Ppl (periplakin)
- Prph (peripherin)
- Rad51 (RAD51 recombinase)
- Rtn2 (reticulon 2)
- Sack1h (scaffolding CK1 anchoring protein H)
- Shank2 (SH3 and multiple ankyrin repeat domains 2)
- Slc1a4 (solute carrier family 1 member 4)
- Sync
- Tchp (trichoplein, keratin filament binding)
- Tlk2 (tousled-like kinase 2)
- Upp2 (uridine phosphorylase 2)
- Vmac

GO term: intermediate filament cytoskeleton
Cytoskeletal structure made from intermediate filaments, typically organized in the cytosol as an extended system that stretches from the nuclear envelope to the plasma membrane. Some intermediate filaments run parallel to the cell surface, while others traverse the cytosol; together they form an internal framework that helps support the shape and resilience of the cell.
Identifier: GO:0045111
Parent terms: is a cytoskeleton
Child terms with annotated genes: intermediate filament (147); neurofilament cytoskeleton (4); postsynaptic intermediate filament cytoskeleton (4); presynaptic intermediate filament cytoskeleton (3)
